Organism: Xenopus tropicalis
Source: Alliance of Genome Resources disease annotations
Evidence codes: IEA electronic annotation

Associated genes (2):
- tgm3l.4 (transglutaminase 3 like, gene 4): implicated via orthology, IEA based on TGM6 (Hsa)
- tgm6 (transglutaminase 6): implicated via orthology, IEA based on TGM6 (Hsa)

Disease: spinocerebellar ataxia 35
An autosomal dominant cerebellar ataxia that is characterized by a slowly progressive ataxia, tremor, dysarthria and hyperreflexia, has material basis in mutation in the TGM6 gene.
Identifier: DOID:0050982
Synonyms: SCA35; spinocerebellar ataxia type 35; TGM6-RELATED CONDITION
Parent terms: is a autosomal dominant cerebellar ataxia
